# intracellular polyamine homeostasis

Organism: Saccharomyces cerevisiae S288C
Source: Gene Ontology annotations
Aspect: biological process
Evidence codes: IBA biological aspect of ancestor; IMP mutant phenotype

A homeostatic process involved in the maintenance of a steady state level of polyamine within a cell.

Genes annotated directly (1):
- QDR3 (Qdr3p): involved in, IMP PMID:21148207; IBA

Identifier: GO:0010509
Parent terms: is a intracellular chemical homeostasis
